# increased solitary pulmonary neuroendocrine cell number

Organism: Mus musculus
Source: Mouse Genome Informatics, Mammalian Phenotype annotations of single-gene genotypes

increased number of the specialized non-ciliated, round- to oval-shaped epithelial cells found as solitary cells in the nasal respiratory epithelium and the mucosa of the larynx, trachea and bronchi up to the terminal bronchioles; PNECs are the first cell type to differentiate during early fetal lung development, produce amine (e.g. serotonin, 5-HT) and peptides (e.g. bombesin, calcitonin) with growth factor-like properties, and appear to be involved in processes ranging from lung development and respiratory physiology to repair, disease and carcinogenesis

Genes whose perturbation gives this phenotype (2):
- Hes1 (hes family bHLH transcription factor 1): Hes1<tm1Fgu>/Hes1<tm1Fgu> PMID:10952889; Hes1<tm1Fgu>/Hes1<+> PMID:10952889
- Fbn1 (fibrillin 1): Fbn1<tm1Rmz>/Fbn1<tm1Rmz> PMID:18339630

Identifier: MP:0010915
Synonyms: increased bronchiolar Kulchitsky cell number; increased Feyrter cell number; increased Kulschitzky cells; increased Kultschitzky cell of bronchiole number; increased PNECs; increased respiratory enterochromaffin cell number
Parent terms: is a abnormal solitary pulmonary neuroendocrine cell morphology
